negative regulation of low-density lipoprotein particle clearance
Homo sapiens, Gene Ontology annotations

Any process that decreases the rate, frequency or extent of low-density lipoprotein particle clearance. Low-density lipoprotein particle clearance is the process in which a low-density lipoprotein particle is removed from the blood via receptor-mediated endocytosis and its constituent parts degraded.

Identifier: GO:0010989
Parent terms: is a negative regulation of lipoprotein particle clearance; is a regulation of low-density lipoprotein particle clearance
Regulates: negatively regulates low-density lipoprotein particle clearance
Aspect: biological process
Evidence codes: IBA biological aspect of ancestor; IDA direct assay; IEA electronic annotation; IGI genetic interaction; IMP mutant phenotype

Genes annotated directly (13):
- ITGAV (integrin subunit alpha V): acts upstream of or within, IMP PMID:15215180
- MIR27A (microRNA 27a): involved in, IDA (occurs in hepatocyte) PMID:26318398
- APOC3 (apolipoprotein C3): involved in, IMP PMID:15778093; IBA
- PCSK9 (proprotein convertase subtilisin/kexin type 9): involved in, IDA PMID:17328821; IDA PMID:17452316; IDA (part of negative regulation of receptor-mediated endocytosis involved in cholesterol transport; regulates transport of low-density lipoprotein particle; part of negative regulation of receptor recycling; part of positive regulation of low-density lipoprotein particle receptor catabolic process; has input LDLR) PMID:22848640
- KHSRP (KH-type splicing regulatory protein): involved in, IGI with RNAcentral:URS00004176D4_9606 PMID:26523989
- MIR27B (microRNA 27b): involved in, IDA (occurs in hepatocyte) PMID:26520906
- ITGB3 (integrin subunit beta 3): acts upstream of or within, IMP PMID:15215180
- MIR133A1 (microRNA 133a-1): involved in, IDA (occurs in vascular associated smooth muscle cell; part of cellular response to cytokine stimulus) PMID:28257760
- MIR17 (microRNA 17): involved in, IDA PMID:23285084
- MIR199A1 (microRNA 199a-1): involved in, IDA (occurs in hepatocyte) PMID:26163491
- MIR148A (microRNA 148a): involved in, IDA (occurs in hepatocyte) PMID:26437365
- LDLR (low density lipoprotein receptor): involved in, IDA PMID:17452316
- MIR185 (microRNA 185): acts upstream of, IGI with RNAcentral:URS00004176D4_9606 (occurs in hepatocyte) PMID:24296663; IGI with RNAcentral:URS00002367FA_9606 (occurs in hepatocyte) PMID:24296663 | involved in, IDA (occurs in hepatocyte) PMID:26523989

Genes annotated directly: involved in, IEA (4):
ABCC8, CSK, IL19, MYLIP

Complexes and other annotated entities (2):
- hsa-miR-155-5p: acts upstream of, IDA PMID:21030878
- LDLR-PCSK9 complex: involved in, IDA PMID:17452316
